Disease: Li-Fraumeni syndrome 2
Species: Saccharomyces cerevisiae S288C
Database: Alliance of Genome Resources disease annotations
Description: A Li-Fraumeni syndrome that has material basis in heterozygous mutation in the CHEK2 gene on chromosome 22q12.1.
Identifier: DOID:0111504
Synonyms: cancer predisposition syndrome, CHEK2-related; LFS2; TPDS4; tumor predisposition syndrome 4; tumor predisposition syndrome 4, breast/prostate/colorectal
Parent terms: is a Li-Fraumeni syndrome; is a Tumor Predisposition Syndrome
Evidence codes: IEA electronic annotation

Associated genes (1):
- DUN1 (serine/threonine protein kinase DUN1): implicated via orthology, IEA based on CHEK2 (Hsa)
